SARS coronavirus Urbani: curated Gene Ontology annotations
Source: UniProt-GOA
Evidence codes: IPI physical interaction

protein binding (molecular function, GO:0005515)
- A0A3G5BIZ0 (ORF6 protein): enables, IPI with UniProtKB:P52292 (occurs in endoplasmic reticulum membrane; occurs in Golgi membrane) PMID:17596301
- A0A3G5BIY8 (ORF1ab polyprotein): enables, IPI with UniProtKB:Q6AYI1 PMID:19224332
